WDR73
Homo sapiens, Harmonizome dataset Pathway Commons Protein-Protein Interactions

WD repeat domain 73. The protein encoded by this gene is thought to contain multiple WD40 repeats. WD40 repeats are motifs that contain 40-60 amino acids, and usually end with Trp-Asp (WD). This protein is found in the cytoplasm during interphase, but accumulates at the spindle poles and astral microtubules during mitosis. Reduced expression of this gene results in abnormalities in the size and morphology of the nucleus. Mutations in this gene have been associated with Galloway-Mowat syndrome PMID: 25466283), which is a rare autosomal recessive disorder that affects both the central nervous system and kidneys. Alternative splicing results in multiple transcript variants. [provided by RefSeq, Feb 2015] (NCBI Entrez Gene Database, 84942)

Link: http://www.ncbi.nlm.nih.gov/gene/84942
Set type: interacting protein
Association: protein-protein associations from low-throughput or high-throughput protein-protein interaction data
Measurement: association by data aggregation

Genes (9):
ANXA7 UBC SMN2 TSC22D1 TNFRSF14 CDKN1A DAZAP2 UBA1 TK1
